# decreased mean systemic arterial blood pressure

Organism: Mus musculus
Source: Mouse Genome Informatics, Mammalian Phenotype annotations of single-gene genotypes

decrease in the average arterial pressure during a single cardiac cycle

Genes whose perturbation gives this phenotype (24):
- Fgf2 (fibroblast growth factor 2): Fgf2<tm1Doe>/Fgf2<tm1Doe> PMID:9461194
- Stk39 (serine/threonine kinase 39): Stk39<tm1.1Arte>/Stk39<tm1.1Arte> PMID:20091762; Stk39<tm1.1Arte>/Stk39<+> PMID:20091762; Stk39<tm2.1Arte>/Stk39<tm2.1Arte> PMID:25994507
- Npas2 (neuronal PAS domain protein 2): Npas2<tm1Slm>/Npas2<tm1Slm> PMID:17360665
- Adrb2 (adrenergic receptor, beta 2): Adrb2<tm1Bkk>/Adrb2<tm1Bkk> PMID:10358008
- Hcrt (hypocretin): Hcrt<tm1Ywa>/Hcrt<tm1Ywa> PMID:12750151
- Rgs5 (regulator of G-protein signaling 5): Rgs5<tm1Cbet>/Rgs5<tm1Cbet> PMID:18212066
- Vim (vimentin): Vim<tm1Cba>/Vim<tm1Cba> PMID:9294120
- Thra (thyroid hormone receptor alpha): Thra<tm1Syc>/Thra<+> PMID:15304375
- Klf3 (Kruppel-like transcription factor 3 (basic)): Klf3<m1Cmhd>/Klf3<+> PMID:23874215; Klf3<Gt(CH0516)Wtsi>/Klf3<Gt(CH0516)Wtsi> PMID:23874215
- Nos1 (nitric oxide synthase 1, neuronal): Nos1<tm1Plh>/Nos1<tm1Plh> PMID:10966931
- Myh11 (myosin, heavy polypeptide 11, smooth muscle): Myh11<tm1Bdr>/Myh11<tm1Bdr> PMID:10854329
- Gpsm1 (G-protein signalling modulator 1 (AGS3-like, C. elegans)): Gpsm1<tm1.1Lajb>/Gpsm1<tm1.1Lajb> PMID:18450958
- Il10 (interleukin 10): Il10<tm1Cgn>/Il10<tm1Cgn> PMID:19074677
- Slc12a1 (solute carrier family 12, member 1): Slc12a1<urehr3>/Slc12a1<urehr3> PMID:20219826
- Ren1 (renin 1 structural): Ren1<tm1Bjm>/Ren1<tm1Bjm> PMID:16895910; Ren1<tm1.2Sig>/Ren1<tm1.2Sig> PMID:19822797
- Ptger1 (prostaglandin E receptor 1 (subtype EP1)): Ptger1<tm1Matb>/Ptger1<tm1Matb> PMID:17710229
- Bmal1 (basic helix-loop-helix ARNT like 1): Bmal1<tm1Bra>/Bmal1<tm1Bra> PMID:17360665
- Gja5 (gap junction protein, alpha 5): Gja5<tm2.1Kwi>/Gja5<tm2.1Kwi> PMID:21597036
- Agtr1a (angiotensin II receptor, type 1a): Agtr1a<tm1Unc>/Agtr1a<tm1Unc> PMID:18497303
- Rora (RAR-related orphan receptor alpha): Rora<sg>/Rora<sg> PMID:11964376
- Mir145a (microRNA 145a): Mir145a<tm1Eno>/Mir145a<tm1Eno> PMID:19720868
- Pcsk1 (proprotein convertase subtilisin/kexin type 1): Pcsk1<tm1Dfs>/Pcsk1<tm1Dfs> PMID:22396549
- Dnm1l (dynamin 1-like): Dnm1l<Py>/Dnm1l<+> PMID:20585624
- Cyp19a1 (cytochrome P450, family 19, subfamily a, polypeptide 1): Cyp19a1<tm1Esi>/Cyp19a1<tm1Esi> PMID:15178650

Identifier: MP:0004876
Synonyms: decreased MAP; decreased mean arterial pressure; reduced MAP; reduced mean arterial blood pressure; reduced mean arterial pressure
Parent terms: is a decreased systemic arterial blood pressure
